NUCKS1 (Homo sapiens): relations recorded in curated interaction databases

NUCKS1 interacts with ACLY (BioGRID) [PMID 35831314]; ACTC1 (BioGRID) [PMID 30890647]; AHCY (BioGRID) [PMID 35831314]; AK5 (IntAct/BioGRID) [PMID 16169070]; ANAPC7 (BioGRID) [PMID 35271311]; ARID1A (BioGRID) [PMID 35831314]; ASH2L (BioGRID) [PMID 35271311]; ASXL2 (BioGRID) [PMID 35271311]; ATRX (BioGRID) [PMID 32876692, 35271311]; AZGP1 (BioGRID) [PMID 35271311]; BANF1 (BioGRID) [PMID 35271311]; BAP1 (BioGRID) [PMID 35446349]; BASP1 (BioGRID) [PMID 35831314]; BAZ1A (BioGRID) [PMID 35271311]; BAZ1B (BioGRID) [PMID 35271311]; BIRC3 (BioGRID) [PMID 30948266]; BRCC3 (BioGRID) [PMID 35831314]; BRD4 (BioGRID) [PMID 32416067]; BRD7 (BioGRID) [PMID 35271311]; BRPF1 (BioGRID) [PMID 35271311]; CAP1 (BioGRID) [PMID 35831314]; CAPRIN1 (BioGRID) [PMID 35831314]; CBX1 (BioGRID) [PMID 35271311]; CBX3 (BioGRID) [PMID 35271311]; CBX5 (BioGRID) [PMID 35271311].
NUCKS1 interacts with CC2D1B (BioGRID) [PMID 35831314]; CDC14B (IntAct/BioGRID) [PMID 27880917]; CDC26 (BioGRID) [PMID 35271311]; CDC27 (BioGRID) [PMID 35271311]; CDCA8 (BioGRID) [PMID 35271311]; CDK11A (BioGRID) [PMID 36736316]; CDK11B (BioGRID) [PMID 36736316]; CECR2 (BioGRID) [PMID 35271311]; CHAMP1 (BioGRID) [PMID 35271311]; CHMP4C (BioGRID) [PMID 31586073]; CHRAC1 (BioGRID) [PMID 35271311]; CNDP2 (BioGRID) [PMID 35831314]; COPS2 (BioGRID) [PMID 26344197]; CPOX (BioGRID) [PMID 35831314]; CSNK2A1 (BioGRID) [PMID 35271311, 36736316]; CSNK2A2 (BioGRID) [PMID 35271311, 36736316]; CSNK2A3 (BioGRID) [PMID 36736316]; CUL4A (BioGRID) [PMID 35271311]; CUL4B (BioGRID) [PMID 35271311]; DCK (BioGRID) [PMID 35831314]; DDB1 (BioGRID) [PMID 35271311]; DOCK9 (IntAct/BioGRID) [PMID 23414517]; DRAP1 (BioGRID) [PMID 35831314]; DSP (BioGRID) [PMID 35831314]; EED (BioGRID) [PMID 35271311].
NUCKS1 interacts with EEF1A1 (BioGRID) [PMID 35831314]; EGFR (BioGRID) [PMID 28065597]; ELAVL1 (BioGRID) [PMID 19322201]; EMSY (BioGRID) [PMID 35271311]; EP300 (BioGRID) [PMID 33742100]; EWSR1 (BioGRID) [PMID 24999758]; EZH2 (BioGRID) [PMID 35271311]; GIT1 (BioGRID) [PMID 35831314]; GLP1R (BioGRID) [PMID 23864651]; H1-0 (BioGRID) [PMID 35271311]; H1-10 (BioGRID) [PMID 35271311]; H1-2 (BioGRID) [PMID 35271311]; H1-3 (BioGRID) [PMID 35271311]; H2AC18 (BioGRID) [PMID 35271311]; H2AC19 (BioGRID) [PMID 35271311]; H2AC21 (BioGRID) [PMID 35271311]; H2AC6 (BioGRID) [PMID 35271311]; H2AZ1 (BioGRID) [PMID 35271311]; H2BC10 (BioGRID) [PMID 34079125]; H2BC21 (BioGRID) [PMID 35271311]; H2BC4 (BioGRID) [PMID 34079125]; H2BC6 (BioGRID) [PMID 34079125]; H2BC7 (BioGRID) [PMID 34079125]; H2BC8 (BioGRID) [PMID 34079125]; H3C13 (BioGRID) [PMID 35271311].
NUCKS1 interacts with H3C14 (BioGRID) [PMID 35271311]; H3C15 (BioGRID) [PMID 35271311]; H4C1 (BioGRID) [PMID 35271311]; H4C11 (BioGRID) [PMID 35271311]; H4C12 (BioGRID) [PMID 35271311]; H4C13 (BioGRID) [PMID 35271311]; H4C14 (BioGRID) [PMID 35271311]; H4C15 (BioGRID) [PMID 35271311]; H4C16 (BioGRID) [PMID 35271311]; H4C2 (BioGRID) [PMID 35271311]; H4C3 (BioGRID) [PMID 35271311]; H4C4 (BioGRID) [PMID 35271311]; H4C5 (BioGRID) [PMID 35271311]; H4C6 (BioGRID) [PMID 35271311]; H4C8 (BioGRID) [PMID 35271311]; H4C9 (BioGRID) [PMID 35271311]; HDAC1 (BioGRID) [PMID 35831314]; HEXIM1 (BioGRID) [PMID 26344197]; HMG20A (BioGRID) [PMID 35271311]; HMGB3 (BioGRID) [PMID 26344197]; HNRNPH1 (BioGRID) [PMID 26760575]; HP1BP3 (BioGRID) [PMID 35271311]; HSPA1A (BioGRID) [PMID 32687490]; HSPA1B (BioGRID) [PMID 32687490]; HSPA7 (BioGRID) [PMID 32687490].
NUCKS1 interacts with HSPA8 (BioGRID) [PMID 32687490, 35831314]; HUWE1 (BioGRID) [PMID 26344197]; ILF3 (BioGRID) [PMID 22939629]; ING5 (BioGRID) [PMID 35271311]; INIP (BioGRID) [PMID 35271311]; INTS3 (BioGRID) [PMID 35271311]; KAT6A (BioGRID) [PMID 35271311]; KAT7 (BioGRID) [PMID 35271311]; KDM3B (BioGRID) [PMID 35271311]; KDM5B (BioGRID) [PMID 35271311]; KIF20A (BioGRID) [PMID 35271311]; KMT2A (BioGRID) [PMID 35271311]; KPNA2 (BioGRID) [PMID 35831314]; LCOR (BioGRID) [PMID 35271311]; LIG3 (BioGRID) [PMID 35271311]; MACROH2A1 (BioGRID) [PMID 35271311]; MACROH2A2 (BioGRID) [PMID 35271311]; MAPT (IntAct) [PMID 35063084]; MCM4 (BioGRID) [PMID 35271311]; MCM6 (BioGRID) [PMID 35271311]; MCM7 (BioGRID) [PMID 35271311]; MDC1 (BioGRID) [PMID 35271311]; MDM2 (IntAct/BioGRID) [PMID 20195357, 24124579]; MECP2 (BioGRID) [PMID 35271311]; MME (IntAct/BioGRID) [PMID 17342744].
NUCKS1 interacts with MMS19 (BioGRID) [PMID 35831314]; MRE11 (BioGRID) [PMID 35271311]; MSH6 (BioGRID) [PMID 35831314]; MSL1 (BioGRID) [PMID 35271311]; MSN (BioGRID) [PMID 35831314]; MSX2 (BioGRID) [PMID 35356984]; MTA1 (BioGRID) [PMID 35271311]; MTA2 (BioGRID) [PMID 35271311]; MTF2 (BioGRID) [PMID 35271311]; NAA40 (BioGRID) [PMID 33916271]; NEDD8-MDP1 (BioGRID) [PMID 35271311]; NSD2 (BioGRID) [PMID 31248990, 35271311]; NUMA1 (BioGRID) [PMID 35271311]; ORC2 (BioGRID) [PMID 22939629]; PARP1 (BioGRID) [PMID 35271311]; PAWR (BioGRID) [PMID 35831314]; PBRM1 (BioGRID) [PMID 35271311]; PDLIM5 (BioGRID) [PMID 35831314]; PHAX (BioGRID) [PMID 26344197]; PHF14 (BioGRID) [PMID 35271311]; PHIP (BioGRID) [PMID 35271311]; PHLPP1 (BioGRID) [PMID 33397691]; POGZ (BioGRID) [PMID 35271311]; POLB (BioGRID) [PMID 35271311]; POLE3 (BioGRID) [PMID 35271311].
NUCKS1 interacts with PPP4R2 (BioGRID) [PMID 35831314]; PPP4R3A (BioGRID) [PMID 35831314]; PRCP (BioGRID) [PMID 22863883]; PRDX3 (BioGRID) [PMID 35831314]; PRKACG (IntAct/BioGRID) [PMID 32707033]; PRKDC (BioGRID) [PMID 35271311]; PRKRIP1 (BioGRID) [PMID 35831314]; PRNP (IntAct/BioGRID) [PMID 29791485]; PRP4K (BioGRID) [PMID 35831314]; PRPF40A (BioGRID) [PMID 35831314]; PSIP1 (BioGRID) [PMID 35271311]; PSMA1 (BioGRID) [PMID 35271311]; PUF60 (BioGRID) [PMID 35831314]; PYCR2 (BioGRID) [PMID 35271311]; RAB3GAP2 (BioGRID) [PMID 35831314]; RAD51AP1 (BioGRID) [PMID 32876692]; RAI1 (BioGRID) [PMID 35271311]; RB1 (IntAct) [PMID 34591642]; RBBP4 (BioGRID) [PMID 35271311]; RBBP5 (BioGRID) [PMID 35271311, 35831314]; RBBP7 (BioGRID) [PMID 35271311]; RBM25 (BioGRID) [PMID 35831314]; RBM42 (BioGRID) [PMID 22939629]; RBMX (BioGRID) [PMID 22939629]; RCOR1 (BioGRID) [PMID 35271311, 35831314].
NUCKS1 interacts with REPS1 (BioGRID) [PMID 35831314]; RFC1 (BioGRID) [PMID 35271311]; RFC5 (BioGRID) [PMID 35271311]; RIF1 (BioGRID) [PMID 35271311]; RIPK4 (IntAct/BioGRID) [PMID 32707033]; RNF169 (BioGRID) [PMID 35271311]; RPL22 (BioGRID) [PMID 35271311]; RPL32 (BioGRID) [PMID 35271311]; RPL36 (BioGRID) [PMID 35271311]; RPS3 (BioGRID) [PMID 35271311]; RSF1 (BioGRID) [PMID 35271311]; SLC30A5 (BioGRID) [PMID 35271311]; SMARCA1 (BioGRID) [PMID 35271311]; SMARCA4 (BioGRID) [PMID 35271311, 35831314]; SMARCA5 (BioGRID) [PMID 35271311]; SMARCB1 (IntAct/BioGRID) [PMID 30108113, 35271311]; SMARCC1 (BioGRID) [PMID 35271311]; SMARCE1 (BioGRID) [PMID 35271311]; SPTAN1 (BioGRID) [PMID 35831314]; SRCAP (BioGRID) [PMID 35271311]; SRRT (BioGRID) [PMID 35831314]; SRSF1 (BioGRID) [PMID 35831314]; SUZ12 (BioGRID) [PMID 35271311]; TBK1 (BioGRID) [PMID 37506885]; TCF20 (BioGRID) [PMID 35271311].
NUCKS1 interacts with TERF2IP (BioGRID) [PMID 34079125]; TIMELESS (BioGRID) [PMID 35831314]; TNIP1 (BioGRID) [PMID 36898370]; TNIP2 (BioGRID) [PMID 27609421]; TOP2A (BioGRID) [PMID 35271311]; TOP2B (BioGRID) [PMID 35271311, 35831314]; TRIM24 (IntAct/BioGRID) [PMID 24981860]; TRIM67 (BioGRID) [PMID 36215168]; TXN (BioGRID) [PMID 35831314]; UBB (BioGRID) [PMID 35271311]; UHRF1 (BioGRID) [PMID 35271311]; USP14 (BioGRID) [PMID 30425250]; WDR5 (BioGRID) [PMID 35271311]; XRCC5 (BioGRID) [PMID 35271311]; ZBTB18 (HPRD) [PMID 16169070]; ZMYM3 (BioGRID) [PMID 35271311]; ZMYM4 (BioGRID) [PMID 35271311]; ZNF22 (BioGRID) [PMID 35271311]; ZNF280C (BioGRID) [PMID 35271311]; ZNF512 (BioGRID) [PMID 35271311]; ZRANB1 (BioGRID) [PMID 35944360].